microRNA set: regulation of osteoclast differentiation (GO:0045670)
Species: Homo sapiens
Database: miEAA, GO Annotations indirect mature

microRNAs (178):
hsa-miR-3662, hsa-miR-4677-5p, hsa-miR-491-3p, hsa-miR-4713-5p, hsa-miR-21-5p, hsa-miR-1178-3p, hsa-miR-4306, hsa-miR-1253, hsa-miR-3130-5p, hsa-miR-6760-5p, hsa-miR-500b-3p, hsa-miR-1255b-5p, hsa-miR-4688, hsa-miR-4255, hsa-miR-4455, hsa-miR-1245b-3p, hsa-miR-2276-5p, hsa-miR-6866-5p, hsa-miR-200a-3p, hsa-miR-329-5p, hsa-miR-2114-5p, hsa-miR-520e-3p, hsa-miR-101-3p, hsa-miR-1255a, hsa-miR-520c-3p,
hsa-miR-215-5p, hsa-miR-26b-5p, hsa-miR-1227-3p, hsa-miR-4301, hsa-miR-3188, hsa-miR-6506-5p, hsa-miR-6848-3p, hsa-miR-6792-3p, hsa-miR-3128, hsa-miR-4510, hsa-miR-191-5p, hsa-miR-372-3p, hsa-miR-6892-3p, hsa-miR-193a-5p, hsa-miR-302a-3p, hsa-miR-3605-5p, hsa-miR-6793-3p, hsa-miR-6743-5p, hsa-miR-125a-5p, hsa-miR-218-5p, hsa-miR-4733-3p, hsa-miR-181a-2-3p, hsa-miR-22-5p, hsa-miR-642a-5p, hsa-miR-526b-3p,
hsa-miR-17-5p, hsa-miR-212-5p, hsa-miR-520h, hsa-let-7g-3p, hsa-miR-2116-5p, hsa-miR-4254, hsa-miR-586, hsa-miR-128-3p, hsa-miR-106a-5p, hsa-miR-744-5p, hsa-miR-6509-3p, hsa-miR-30a-3p, hsa-miR-144-3p, hsa-miR-382-3p, hsa-miR-3184-5p, hsa-miR-4477a, hsa-miR-3613-3p, hsa-miR-302d-3p, hsa-miR-455-5p, hsa-miR-616-5p, hsa-miR-561-3p, hsa-miR-5089-5p, hsa-miR-373-3p, hsa-miR-552-3p, hsa-miR-6878-3p,
hsa-miR-6133, hsa-miR-371b-5p, hsa-miR-6770-5p, hsa-miR-6867-5p, hsa-miR-520b-3p, hsa-miR-6843-3p, hsa-miR-548n, hsa-miR-922, hsa-miR-486-5p, hsa-miR-519d-3p, hsa-miR-196a-3p, hsa-miR-3156-3p, hsa-miR-302e, hsa-miR-125b-1-3p, hsa-miR-4274, hsa-miR-224-5p, hsa-miR-1470, hsa-miR-30e-3p, hsa-let-7b-5p, hsa-miR-199a-3p, hsa-miR-302c-3p, hsa-miR-532-3p, hsa-miR-5589-5p, hsa-miR-3130-3p, hsa-miR-4691-5p,
hsa-miR-6813-3p, hsa-miR-548t-5p, hsa-miR-99a-5p, hsa-miR-100-5p, hsa-miR-4434, hsa-miR-629-3p, hsa-miR-192-3p, hsa-miR-371a-5p, hsa-miR-6127, hsa-miR-186-3p, hsa-miR-619-5p, hsa-miR-877-5p, hsa-miR-196b-5p, hsa-miR-20a-5p, hsa-miR-497-5p, hsa-miR-4667-3p, hsa-miR-663a, hsa-miR-30d-3p, hsa-miR-622, hsa-miR-496, hsa-miR-574-5p, hsa-miR-4516, hsa-miR-486-3p, hsa-miR-6744-3p, hsa-miR-192-5p,
hsa-miR-181b-5p, hsa-miR-421, hsa-miR-302b-3p, hsa-miR-5192, hsa-miR-513c-5p, hsa-miR-34a-5p, hsa-miR-520d-3p, hsa-miR-6504-3p, hsa-miR-6720-3p, hsa-miR-146a-5p, hsa-miR-512-3p, hsa-miR-99b-5p, hsa-miR-185-5p, hsa-miR-2467-3p, hsa-miR-4778-3p, hsa-miR-6878-5p, hsa-miR-6873-5p, hsa-miR-877-3p, hsa-miR-106b-5p, hsa-miR-374a-3p, hsa-miR-5703, hsa-miR-7108-3p, hsa-miR-373-5p, hsa-miR-6130, hsa-miR-520a-3p,
hsa-miR-4797-5p, hsa-miR-520g-3p, hsa-miR-6129, hsa-miR-548az-5p, hsa-miR-4757-5p, hsa-let-7a-2-3p, hsa-miR-4482-5p, hsa-miR-423-5p, hsa-miR-20b-5p, hsa-miR-4731-5p, hsa-miR-150-5p, hsa-miR-93-5p, hsa-miR-4746-5p, hsa-miR-6807-5p, hsa-miR-135b-5p, hsa-miR-5197-3p, hsa-miR-4469, hsa-miR-3116, hsa-miR-374a-5p, hsa-miR-2116-3p, hsa-miR-4644, hsa-miR-4275, hsa-let-7c-5p, hsa-miR-16-5p, hsa-miR-155-5p,
hsa-miR-372-5p, hsa-miR-514b-5p, hsa-miR-6867-3p
